Organism: Homo sapiens
Source: Harmonizome dataset GO Biological Process Annotations 2025
Set type: biological process
Association: gene-biological process associations from curated gene annotations
Measurement: association by literature curation

Genes (94):
- AGXT (alanine--glyoxylate aminotransferase)
- AJUBA (ajuba LIM protein)
- ATP13A2 (ATPase cation transporting 13A2)
- BAK1 (BCL2 antagonist/killer 1)
- BAX (BCL2 associated X, apoptosis regulator)
- BBC3 (BCL2 binding component 3)
- BCL2L11 (BCL2 like 11)
- BID (BH3 interacting domain death agonist)
- BIK (BCL2 interacting killer)
- BMF (Bcl2 modifying factor)
- BMP7 (bone morphogenetic protein 7)
- BRK1 (BRICK1 subunit of SCAR/WAVE actin nucleating complex)
- CDC42EP2 (CDC42 effector protein 2)
- CDH5 (cadherin 5)
- CDK2 (cyclin dependent kinase 2)
- CHGA (chromogranin A)
- CHMP2A (charged multivesicular body protein 2A)
- CLEC7A (C-type lectin domain containing 7A)
- CLU (clusterin)
- CRB3 (crumbs cell polarity complex component 3)
- CX3CL1 (C-X3-C motif chemokine ligand 1)
- DAB2IP (DAB2 interacting protein)
- EMILIN1 (elastin microfibril interfacer 1)
- ERCC1 (ERCC excision repair 1, endonuclease non-catalytic subunit)
- FAF1 (Fas associated factor 1)
- FLOT1 (flotillin 1)
- FNIP1 (folliculin interacting protein 1)
- FNIP2 (folliculin interacting protein 2)
- GNL3L (G protein nucleolar 3 like)
- GSK3B (glycogen synthase kinase 3 beta)
- HAS3 (hyaluronan synthase 3)
- HGS (hepatocyte growth factor-regulated tyrosine kinase substrate)
- HRK (harakiri, BCL2 interacting protein)
- ICE1 (interactor of little elongation complex ELL subunit 1)
- IFNG (interferon gamma)
- LGALS3 (galectin 3)
- LIMK1 (LIM domain kinase 1)
- MMP1 (matrix metallopeptidase 1)
- MMP3 (matrix metallopeptidase 3)
- MPP7 (MAGUK p55 scaffold protein 7)
- MTLN (mitoregulin)
- MTSS1 (MTSS I-BAR domain containing 1)
- NRG1 (neuregulin 1)
- PARK7 (Parkinsonism associated deglycase)
- PDCD6IP (programmed cell death 6 interacting protein)
- PFN1 (profilin 1)
- PFN2 (profilin 2)
- PFN3 (profilin 3)
- PLEK (pleckstrin)
- PRKCA (protein kinase C alpha)
- RAB7A (RAB7A, member RAS oncogene family)
- RACK1 (receptor for activated C kinase 1)
- RGCC (regulator of cell cycle)
- RHOC (ras homolog family member C)
- RPS3 (ribosomal protein S3)
- SDC1 (syndecan 1)
- SDC4 (syndecan 4)
- SDCBP (syndecan binding protein)
- SH3GLB1 (SH3 domain containing GRB2 like, endophilin B1)
- SLF1 (SMC5/6 complex localization factor 1)
- SLF2 (SMC5/6 complex localization factor 2)
- SLX1A (structure-specific endonuclease subunit SLX1A)
- SLX4 (SLX4 structure-specific endonuclease subunit)
- SMAD3 (SMAD family member 3)
- SMAD4 (SMAD family member 4)
- SMPD3 (sphingomyelin phosphodiesterase 3)
- SNF8 (SNF8 subunit of ESCRT-II)
- SPAM1 (sperm adhesion molecule 1)
- SPIDR (scaffold protein involved in DNA repair)
- STAM (signal transducing adaptor molecule)
- STX18 (syntaxin 18)
- SUMO1 (small ubiquitin like modifier 1)
- SYK (spleen associated tyrosine kinase)
- SYNPO (synaptopodin)
- SYNPO2 (synaptopodin 2)
- SYNPO2L (synaptopodin 2 like)
- TAL1 (TAL bHLH transcription factor 1, erythroid differentiation factor)
- TFRC (transferrin receptor)
- TGFB1 (transforming growth factor beta 1)
- TGFBR1 (transforming growth factor beta receptor 1)
- TIRAP (TIR domain containing adaptor protein)
- TNF (tumor necrosis factor)
- TPPP (tubulin polymerization promoting protein)
- TPR (translocated promoter region, nuclear basket protein)
- TRABD2A (TraB domain containing 2A)
- TRABD2B (TraB domain containing 2B)
- TSG101 (tumor susceptibility 101)
- USP21 (ubiquitin specific peptidase 21)
- VCP (valosin containing protein)
- VEGFA (vascular endothelial growth factor A)
- VIL1 (villin 1)
- VPS4A (vacuolar protein sorting 4 homolog A)
- VPS4B (vacuolar protein sorting 4 homolog B)
- WARS1 (tryptophanyl-tRNA synthetase 1)

Gene set: positive regulation of cellular component biogenesis
Any process that activates or increases the frequency, rate or extent of cellular component biogenesis, a process that results in the biosynthesis of constituent macromolecules, assembly, and arrangement of constituent parts of a cellular component. (Gene Ontology, GO_0044089)
Link: http://amigo.geneontology.org/amigo/term/GO:0044089
